Organism: Homo sapiens
Source: miEAA, NPInter mature

microRNAs (66):
- hsa-miR-1243
- hsa-miR-125b-2-3p
- hsa-miR-128-3p
- hsa-miR-1305
- hsa-miR-130b-3p
- hsa-miR-132-3p
- hsa-miR-1322
- hsa-miR-138-2-3p
- hsa-miR-16-2-3p
- hsa-miR-1915-3p
- hsa-miR-195-3p
- hsa-miR-19a-3p
- hsa-miR-19b-1-5p
- hsa-miR-19b-2-5p
- hsa-miR-205-3p
- hsa-miR-212-3p
- hsa-miR-222-3p
- hsa-miR-28-3p
- hsa-miR-297
- hsa-miR-300
- hsa-miR-3065-3p
- hsa-miR-30a-3p
- hsa-miR-30b-3p
- hsa-miR-30c-1-3p
- hsa-miR-30d-3p
- hsa-miR-30e-3p
- hsa-miR-3119
- hsa-miR-3121-3p
- hsa-miR-3140-3p
- hsa-miR-3142
- hsa-miR-3145-3p
- hsa-miR-3149
- hsa-miR-3158-3p
- hsa-miR-3171
- hsa-miR-3176
- hsa-miR-325
- hsa-miR-340-3p
- hsa-miR-34c-3p
- hsa-miR-381-3p
- hsa-miR-411-3p
- hsa-miR-4269
- hsa-miR-4276
- hsa-miR-454-3p
- hsa-miR-493-3p
- hsa-miR-513b-5p
- hsa-miR-545-3p
- hsa-miR-548g-3p
- hsa-miR-548p
- hsa-miR-548u
- hsa-miR-553
- hsa-miR-562
- hsa-miR-567
- hsa-miR-579-3p
- hsa-miR-607
- hsa-miR-622
- hsa-miR-624-3p
- hsa-miR-628-3p
- hsa-miR-641
- hsa-miR-643
- hsa-miR-646
- hsa-miR-675-3p
- hsa-miR-7-1-3p
- hsa-miR-7-2-3p
- hsa-miR-708-3p
- hsa-miR-892a
- hsa-miR-9-3p

microRNA set: PIP5K1B
